microRNA set: NONMMUG008045
Species: Mus musculus
Database: miEAA, NPInter mature

microRNAs (5):
- mmu-miR-128-3p
- mmu-miR-188-5p
- mmu-miR-205-5p
- mmu-miR-377-3p
- mmu-miR-6539
